Organism: Bos taurus
Source: Gene Ontology annotations
Aspect: molecular function
Evidence codes: IEA electronic annotation

Genes annotated directly (2):
- DTWD2 (DTW domain containing 2): enables, IEA
- DTWD1 (DTW domain containing 1): enables, IEA

GO term: tRNA-uridine aminocarboxypropyltransferase activity
Catalysis of the reaction: a uridine in tRNA + S-adenosyl-L-methionine = a 3-[(3S)-3-amino-3-carboxypropyl]uridine in tRNA + S-methyl-5'-thioadenosine + H+.
Identifier: GO:0016432
Parent terms: is a transferase activity, transferring alkyl or aryl (other than methyl) groups; is a catalytic activity, acting on a tRNA
